Organism: Arabidopsis thaliana
Source: Plant Cistrome DAP-seq (O'Malley et al. 2016) (part 1 of 2)
Assay: DAP-seq on PCR-amplified, unmethylated leaf genomic DNA
Peaks: 11563
Target rule: peak summit from 1,000 bp upstream to 200 bp downstream of the gene start

Genes with a peak near their start (4047):
2A6, 3BETAHSD/D1, AAC2, AAE18, AAE5, AAE7, AAP1, AAP8, AAT1, ABA2, ABCA6, ABCA7, ABCB11, ABCB12, ABCB17, ABCB24, ABCB27, ABCB4, ABCC11, ABCC12, ABCC6, ABCE3, ABCG28, ABCG29, ABCG30,
ABCG4, ABCG40, ABCG41, ABCG42, ABCI12, ABR1, ACA.l, ACA1, ACA2, ACBP4, ACD6, ACHT5, ACLA-1, ACLA-3, ACO2, ACS, ACS5, ACX1, ACX5, ADF2, ADF4, ADF8, ADR1, ADS2, ADT1,
AGC2-1, AGD1, AGD13, AGD4, AGL15, AGL57, AGL66, AGL81, AGL91, AGL95, AGL97, AGO4, AGP11, AGP2, AGP26, AGP27, AGP30, AGP6, AHP5, AIG2L, AKR4C10, AKR4C11, AKRP, AL3, AL4,
ALAAT2, ALB1, ALD1, ALF5, ALG10, ALIS1, ALPHA DOX2, ALPHA-VPE, AME3, AMT1;1, AMT1;3, AMY2, ANL2, ANN5, ANNAT3, AOC3, AOX1A, APC8, APEM9, APK2B, APL1, APM1, APO3, APR3, APRL5,
APT1, APT3, APTX, APY1, ARC3, ARF1, ARF2, ARF8, ARFA1E, ARFB1A, ARI16, ARI2, ARLA1C, ARR6, ARSK1, ASB1, ASG5, ASG7, ASHR2, AT1G01100, AT1G01115, AT1G01540, AT1G01570, AT1G01660, AT1G01940,
AT1G01980, AT1G01990, AT1G02020, AT1G02030, AT1G02360, AT1G02405, AT1G02410, AT1G02475, AT1G02490, AT1G02590, AT1G02610, AT1G02620, AT1G03030, AT1G03210, AT1G03290, AT1G03370, AT1G03440, AT1G03560, AT1G03590, AT1G03660, AT1G03740, AT1G04171, AT1G04330, AT1G04360, AT1G04390,
AT1G04420, AT1G04500, AT1G04501, AT1G04645, AT1G05020, AT1G05085, AT1G05170, AT1G05205, AT1G05210, AT1G05220, AT1G05370, AT1G05450, AT1G05550, AT1G05575, AT1G05577, AT1G05660, AT1G05675, AT1G05700, AT1G05790, AT1G05894, AT1G05930, AT1G06002, AT1G06030, AT1G06135, AT1G06260,
AT1G06330, AT1G06640, AT1G06650, AT1G06790, AT1G06840, AT1G06923, AT1G07160, AT1G07170, AT1G07175, AT1G07200, AT1G07310, AT1G07473, AT1G07476, AT1G07485, AT1G07520, AT1G07728, AT1G08210, AT1G08340, AT1G08350, AT1G08360, AT1G08670, AT1G09160, AT1G09176, AT1G09195, AT1G09370,
AT1G09410, AT1G09520, AT1G09650, AT1G09730, AT1G09740, AT1G09935, AT1G10000, AT1G10040, AT1G10050, AT1G10180, AT1G10190, AT1G10340, AT1G10350, AT1G10385, AT1G10400, AT1G10490, AT1G10585, AT1G10652, AT1G10745, AT1G10850, AT1G10900, AT1G10990, AT1G11040, AT1G11050, AT1G11160,
AT1G11185, AT1G11240, AT1G11320, AT1G11370, AT1G11490, AT1G11500, AT1G11540, AT1G11572, AT1G11730, AT1G11740, AT1G11785, AT1G11920, AT1G11925, AT1G12030, AT1G12150, AT1G12160, AT1G12211, AT1G12250, AT1G12380, AT1G12451, AT1G12760, AT1G12990, AT1G13000, AT1G13010, AT1G13050,
AT1G13310, AT1G13380, AT1G13470, AT1G13480, AT1G13485, AT1G13550, AT1G13605, AT1G13609, AT1G13680, AT1G13750, AT1G14010, AT1G14020, AT1G14170, AT1G14180, AT1G14225, AT1G14230, AT1G14260, AT1G14390, AT1G14450, AT1G14455, AT1G14688, AT1G14820, AT1G15030, AT1G15180, AT1G15350,
AT1G15400, AT1G15410, AT1G15450, AT1G15530, AT1G15540, AT1G15670, AT1G15790, AT1G15800, AT1G15810, AT1G15885, AT1G15890, AT1G16100, AT1G16225, AT1G16260, AT1G16270, AT1G16445, AT1G16635, AT1G16640, AT1G16670, AT1G16930, AT1G17010, AT1G17147, AT1G17150, AT1G17160, AT1G17230,
AT1G17330, AT1G17450, AT1G17500, AT1G17600, AT1G17610, AT1G17640, AT1G17850, AT1G17860, AT1G18290, AT1G18335, AT1G18382, AT1G18390, AT1G18850, AT1G18940, AT1G18990, AT1G19020, AT1G19025, AT1G19060, AT1G19070, AT1G19240, AT1G19380, AT1G19485, AT1G19715, AT1G19860, AT1G19880,
AT1G20040, AT1G20310, AT1G20370, AT1G20380, AT1G20410, AT1G20515, AT1G20640, AT1G20770, AT1G20870, AT1G20875, AT1G21000, AT1G21280, AT1G21370, AT1G21380, AT1G21520, AT1G21590, AT1G21670, AT1G21928, AT1G22040, AT1G22200, AT1G22270, AT1G22330, AT1G22403, AT1G22550, AT1G22570,
AT1G22720, AT1G22730, AT1G22810, AT1G23120, AT1G23201, AT1G23205, AT1G23350, AT1G23440, AT1G23510, AT1G23560, AT1G23610, AT1G23710, AT1G23830, AT1G23840, AT1G24062, AT1G24200, AT1G24230, AT1G24240, AT1G24290, AT1G24330, AT1G24420, AT1G24440, AT1G24485, AT1G24600, AT1G25360,
AT1G25390, AT1G25460, AT1G25682, AT1G26100, AT1G26270, AT1G26380, AT1G26390, AT1G26410, AT1G26470, AT1G26510, AT1G26515, AT1G26640, AT1G26650, AT1G26690, AT1G26771, AT1G26773, AT1G26930, AT1G27020, AT1G27170, AT1G27180, AT1G27200, AT1G27330, AT1G27690, AT1G27695, AT1G27820,
AT1G27890, AT1G28250, AT1G28375, AT1G28510, AT1G28685, AT1G28710, AT1G28740, AT1G28750, AT1G28830, AT1G28840, AT1G28850, AT1G28860, AT1G28870, AT1G28930, AT1G28940, AT1G28950, AT1G28980, AT1G28990, AT1G29160, AT1G29179, AT1G29180, AT1G29290, AT1G29357, AT1G29600, AT1G29670,
AT1G29730, AT1G29740, AT1G29980, AT1G30020, AT1G30060, AT1G30080, AT1G30540, AT1G30550, AT1G30580, AT1G30630, AT1G30660, AT1G30700, AT1G30720, AT1G30750, AT1G30755, AT1G30757, AT1G30780, AT1G30860, AT1G30910, AT1G30990, AT1G31090, AT1G31175, AT1G31220, AT1G31390, AT1G31750,
AT1G31835, AT1G32020, AT1G32172, AT1G32470, AT1G32720, AT1G33230, AT1G33250, AT1G33420, AT1G33475, AT1G33590, AT1G33600, AT1G33610, AT1G33710, AT1G33760, AT1G33830, AT1G33840, AT1G33880, AT1G33900, AT1G33930, AT1G33970, AT1G34050, AT1G34320, AT1G34360, AT1G34420, AT1G34470,
AT1G34570, AT1G34750, AT1G35210, AT1G35250, AT1G35340, AT1G35430, AT1G35537, AT1G35625, AT1G36970, AT1G36980, AT1G43680, AT1G44020, AT1G44160, AT1G44780, AT1G44920, AT1G45015, AT1G45229, AT1G45231, AT1G45236, AT1G45238, AT1G45240, AT1G45242, AT1G45244, AT1G45246, AT1G47370,
AT1G47400, AT1G47497, AT1G48070, AT1G48080, AT1G48100, AT1G48200, AT1G48220, AT1G48330, AT1G48490, AT1G48640, AT1G48970, AT1G49000, AT1G49015, AT1G49020, AT1G49030, AT1G49032, AT1G49290, AT1G49390, AT1G49800, AT1G49870, AT1G50180, AT1G50350, AT1G50440, AT1G50580, AT1G50750,
AT1G50820, AT1G50910, AT1G50920, AT1G51270, AT1G51370, AT1G51520, AT1G51620, AT1G51645, AT1G51790, AT1G51805, AT1G51820, AT1G51823, AT1G51840, AT1G51850, AT1G51860, AT1G52000, AT1G52070, AT1G52200, AT1G52415, AT1G52440, AT1G52530, AT1G52710, AT1G52720, AT1G52780, AT1G52857,
AT1G52900, AT1G53110, AT1G53163, AT1G53200, AT1G53325, AT1G53330, AT1G53350, AT1G53366, AT1G53370, AT1G53610, AT1G53633, AT1G53635, AT1G53645, AT1G53660, AT1G53710, AT1G54200, AT1G54240, AT1G54355, AT1G54445, AT1G54700, AT1G54880, AT1G54890, AT1G55045, AT1G55270, AT1G55430,
AT1G55440, AT1G55450, AT1G55460, AT1G55690, AT1G55700, AT1G55750, AT1G55830, AT1G55928, AT1G56060, AT1G56140, AT1G56180, AT1G56300, AT1G56415, AT1G56460, AT1G56540, AT1G57700, AT1G57720, AT1G57906, AT1G58050, AT1G58055, AT1G58070, AT1G58225, AT1G58390, AT1G59570, AT1G59740,
AT1G59865, AT1G59910, AT1G59950, AT1G59960, AT1G59970, AT1G60010, AT1G60300, AT1G60380, AT1G60420, AT1G60783, AT1G60830, AT1G60900, AT1G60970, AT1G61270, AT1G61370, AT1G61400, AT1G61420, AT1G61440, AT1G61450, AT1G61460, AT1G61470, AT1G61475, AT1G61480, AT1G61750, AT1G62010,
AT1G62250, AT1G62270, AT1G62320, AT1G63070, AT1G63230, AT1G63522, AT1G63530, AT1G63570, AT1G63580, AT1G63660, AT1G63730, AT1G63740, AT1G63750, AT1G63860, AT1G64330, AT1G64380, AT1G64385, AT1G64583, AT1G64680, AT1G64830, AT1G64840, AT1G64850, AT1G64890, AT1G64910, AT1G65481,
AT1G65483, AT1G65486, AT1G65490, AT1G65500, AT1G65690, AT1G65720, AT1G65845, AT1G65850, AT1G65870, AT1G65900, AT1G65907, AT1G66080, AT1G66090, AT1G66440, AT1G66530, AT1G66780, AT1G66910, AT1G66920, AT1G67035, AT1G67050, AT1G67148, AT1G67310, AT1G67325, AT1G67330, AT1G67340,
AT1G67410, AT1G67520, AT1G67540, AT1G67620, AT1G67635, AT1G67640, AT1G67820, AT1G67910, AT1G67920, AT1G67930, AT1G67950, AT1G68110, AT1G68140, AT1G68180, AT1G68220, AT1G68470, AT1G68730, AT1G68872, AT1G68920, AT1G68940, AT1G68945, AT1G69000, AT1G69030, AT1G69050, AT1G69160,
AT1G69350, AT1G69450, AT1G69520, AT1G69550, AT1G69660, AT1G69730, AT1G69790, AT1G69900, AT1G69980, AT1G70100, AT1G70185, AT1G70209, AT1G70250, AT1G70420, AT1G70810, AT1G70949, AT1G70970, AT1G71060, AT1G71080, AT1G71170, AT1G71200, AT1G71280, AT1G71530, AT1G71691, AT1G71910,
AT1G72060, AT1G72100, AT1G72110, AT1G72120, AT1G72125, AT1G72141, AT1G72200, AT1G72290, AT1G72580, AT1G72590, AT1G72860, AT1G72870, AT1G72880, AT1G73325, AT1G73340, AT1G73655, AT1G73740, AT1G73875, AT1G73970, AT1G73980, AT1G74250, AT1G74290, AT1G74300, AT1G74360, AT1G74370,
AT1G74440, AT1G74448, AT1G74610, AT1G74620, AT1G74640, AT1G74680, AT1G74750, AT1G74770, AT1G74780, AT1G74790, AT1G74840, AT1G74990, AT1G75163, AT1G75170, AT1G75200, AT1G75210, AT1G75230, AT1G75460, AT1G75710, AT1G75860, AT1G75870, AT1G75900, AT1G76070, AT1G76120, AT1G76220,
AT1G76370, AT1G76440, AT1G76450, AT1G76580, AT1G76600, AT1G76610, AT1G76640, AT1G76780, AT1G77260, AT1G77270, AT1G77290, AT1G77525, AT1G77530, AT1G77620, AT1G77655, AT1G77765, AT1G77770, AT1G77810, AT1G77815, AT1G77992, AT1G78190, AT1G78410, AT1G78420, AT1G78500, AT1G78530,
AT1G78560, AT1G78780, AT1G78830, AT1G78850, AT1G78915, AT1G79130, AT1G79570, AT1G79620, AT1G80130, AT1G80450, AT1G80510, AT1G80520, AT1G80720, AT1G80831, AT2G01010, AT2G01020, AT2G01021, AT2G01023, AT2G01400, AT2G01480, AT2G01560, AT2G01740, AT2G01790, AT2G01818, AT2G02060,
AT2G02103, AT2G02498, AT2G02515, AT2G02520, AT2G02550, AT2G02730, AT2G02960, AT2G03000, AT2G03010, AT2G03130, AT2G03250, AT2G03810, AT2G03821, AT2G03955, AT2G04034, AT2G04046, AT2G04090, AT2G04115, AT2G04500, AT2G04680, AT2G04740, AT2G04860, AT2G04910, AT2G05140, AT2G05160,
AT2G05752, AT2G05755, AT2G06025, AT2G06095, AT2G07180, AT2G07240, AT2G08986, AT2G09795, AT2G10014, AT2G12290, AT2G12461, AT2G13350, AT2G13665, AT2G14080, AT2G14160, AT2G14255, AT2G14635, AT2G14835, AT2G14878, AT2G15170, AT2G15300, AT2G15555, AT2G15560, AT2G15670, AT2G15780,
AT2G15830, AT2G16220, AT2G16245, AT2G16270, AT2G16530, AT2G16594, AT2G16595, AT2G16870, AT2G17036, AT2G17043, AT2G17525, AT2G17600, AT2G17740, AT2G17760, AT2G18010, AT2G18110, AT2G18140, AT2G18162, AT2G18200, AT2G18420, AT2G18540, AT2G18690, AT2G18735, AT2G19010, AT2G19060,
AT2G19130, AT2G20110, AT2G20142, AT2G20320, AT2G20453, AT2G20463, AT2G20562, AT2G20720, AT2G20760, AT2G20830, AT2G20835, AT2G21010, AT2G21160, AT2G21195, AT2G21230, AT2G21520, AT2G21550, AT2G21840, AT2G21850, AT2G22030, AT2G22230, AT2G22650, AT2G22730, AT2G22760, AT2G22795,
AT2G22880, AT2G22942, AT2G23200, AT2G23321, AT2G23450, AT2G23520, AT2G23530, AT2G23690, AT2G23700, AT2G23820, AT2G24130, AT2G24170, AT2G24300, AT2G24620, AT2G24693, AT2G24735, AT2G24880, AT2G24970, AT2G25010, AT2G25120, AT2G25185, AT2G25250, AT2G25310, AT2G25355, AT2G25410,
AT2G25482, AT2G25520, AT2G25530, AT2G25950, AT2G26360, AT2G26370, AT2G26380, AT2G27310, AT2G27320, AT2G27590, AT2G27660, AT2G28120, AT2G28270, AT2G28450, AT2G28460, AT2G28570, AT2G28590, AT2G28770, AT2G28940, AT2G28960, AT2G28970, AT2G28990, AT2G29065, AT2G29150, AT2G29340,
AT2G29520, AT2G29600, AT2G29790, AT2G29995, AT2G30000, AT2G30032, AT2G30060, AT2G30100, AT2G30180, AT2G30300, AT2G30560, AT2G30650, AT2G30730, AT2G30840, AT2G30850, AT2G30890, AT2G30985, AT2G31018, AT2G31335, AT2G31345, AT2G31540, AT2G31800, AT2G31810, AT2G31862, AT2G31990,
AT2G32030, AT2G32090, AT2G32110, AT2G32170, AT2G32220, AT2G32295, AT2G32340, AT2G32350, AT2G32415, AT2G32600, AT2G32905, AT2G32910, AT2G33350, AT2G33435, AT2G33585, AT2G33710, AT2G33780, AT2G33793, AT2G33847, AT2G33850, AT2G33890, AT2G33900, AT2G33910, AT2G33930, AT2G33940,
AT2G33950, AT2G33960, AT2G33970, AT2G34185, AT2G34315, AT2G34330, AT2G34350, AT2G34510, AT2G34620, AT2G34670, AT2G34810, AT2G34930, AT2G35250, AT2G35260, AT2G35380, AT2G35390, AT2G35410, AT2G35680, AT2G35790, AT2G35810, AT2G35830, AT2G35910, AT2G36180, AT2G36210, AT2G36255,
AT2G36260, AT2G36410, AT2G36440, AT2G36470, AT2G36600, AT2G36885, AT2G36895, AT2G37310, AT2G37320, AT2G37440, AT2G37670, AT2G37680, AT2G37780, AT2G37820, AT2G37880, AT2G37975, AT2G38255, AT2G38550, AT2G38646, AT2G38870, AT2G38905, AT2G39040, AT2G39170, AT2G39210, AT2G39415,
AT2G39420, AT2G39430, AT2G39500, AT2G39518, AT2G39520, AT2G39530, AT2G39540, AT2G39580, AT2G39630, AT2G39640, AT2G39690, AT2G39960, AT2G39980, AT2G40010, AT2G40020, AT2G40113, AT2G40205, AT2G40260, AT2G40520, AT2G40920, AT2G40995, AT2G41178, AT2G41550, AT2G41640, AT2G41750,
AT2G41810, AT2G41835, AT2G41890, AT2G42020, AT2G42060, AT2G42110, AT2G42170, AT2G42360, AT2G42770, AT2G42780, AT2G42980, AT2G43140, AT2G43580, AT2G43590, AT2G43620, AT2G43630, AT2G43690, AT2G43720, AT2G43760, AT2G43780, AT2G43890, AT2G44220, AT2G44360, AT2G44370, AT2G44380,
AT2G44390, AT2G44400, AT2G44430, AT2G44580, AT2G44710, AT2G44760, AT2G44770, AT2G44800, AT2G44860, AT2G45100, AT2G45406, AT2G45434, AT2G45500, AT2G45620, AT2G45670, AT2G45730, AT2G45850, AT2G45920, AT2G46150, AT2G46160, AT2G46308, AT2G46380, AT2G46493, AT2G46494, AT2G46535,
AT2G46735, AT2G46915, AT2G47010, AT2G47200, AT2G47210, AT2G47485, AT2G47550, AT2G47630, AT2G47680, AT2G47690, AT2G47820, AT2G47890, AT2G47950, AT2G48130, AT3G01142, AT3G01202, AT3G01210, AT3G01323, AT3G01400, AT3G01513, AT3G01720, AT3G01730, AT3G01740, AT3G01820, AT3G01830,
AT3G01870, AT3G01880, AT3G01920, AT3G01961, AT3G02010, AT3G02250, AT3G02315, AT3G02320, AT3G02420, AT3G02430, AT3G02590, AT3G02650, AT3G02710, AT3G02790, AT3G02840, AT3G03150, AT3G03160, AT3G03440, AT3G03500, AT3G03670, AT3G03700, AT3G03828, AT3G03845, AT3G04180, AT3G04184,
AT3G04220, AT3G04250, AT3G04350, AT3G04545, AT3G04590, AT3G04600, AT3G04721, AT3G04732, AT3G04854, AT3G05150, AT3G05390, AT3G05460, AT3G05685, AT3G05700, AT3G05727, AT3G05730, AT3G06125, AT3G06142, AT3G06170, AT3G06210, AT3G06220, AT3G06520, AT3G06630, AT3G06680, AT3G06880,
AT3G06890, AT3G06920, AT3G07030, AT3G07200, AT3G07300, AT3G07380, AT3G07500, AT3G07510, AT3G07640, AT3G08600, AT3G08610, AT3G08620, AT3G08910, AT3G08920, AT3G09030, AT3G09040, AT3G09050, AT3G09060, AT3G09330, AT3G09410, AT3G09430, AT3G09480, AT3G09490, AT3G09680, AT3G09925,
AT3G09930, AT3G09960, AT3G10020, AT3G10195, AT3G10200, AT3G10250, AT3G10430, AT3G10590, AT3G10720, AT3G10750, AT3G11385, AT3G11395, AT3G11405, AT3G11420, AT3G11640, AT3G11825, AT3G12030, AT3G12040, AT3G12150, AT3G12650, AT3G12710, AT3G12900, AT3G12910, AT3G12950, AT3G13030,
AT3G13226, AT3G13335, AT3G13437, AT3G13440, AT3G13500, AT3G13525, AT3G13594, AT3G13662, AT3G13800, AT3G13880, AT3G13990, AT3G14060, AT3G14140, AT3G14470, AT3G14740, AT3G15130, AT3G15200, AT3G15357, AT3G15430, AT3G15480, AT3G15518, AT3G15534, AT3G15548, AT3G15550, AT3G15710,
AT3G15930, AT3G16175, AT3G16300, AT3G16310, AT3G16552, AT3G16565, AT3G16700, AT3G16940, AT3G17070, AT3G17120, AT3G17140, AT3G17150, AT3G17152, AT3G17225, AT3G17270, AT3G17410, AT3G17460, AT3G17490, AT3G17770, AT3G17780, AT3G17850, AT3G17920, AT3G18250, AT3G18360, AT3G18362,
AT3G18450, AT3G18580, AT3G18620, AT3G18640, AT3G18779, AT3G18790, AT3G18930, AT3G18950, AT3G19010, AT3G19120, AT3G19360, AT3G19430, AT3G19610, AT3G19615, AT3G19630, AT3G19660, AT3G19663, AT3G19690, AT3G19790, AT3G19800, AT3G20160, AT3G20220, AT3G20260, AT3G20270, AT3G20380,
AT3G20430, AT3G20460, AT3G20510, AT3G20530, AT3G20760, AT3G20820, AT3G21338, AT3G21340, AT3G21351, AT3G21620, AT3G21650, AT3G21940, AT3G21960, AT3G21970, AT3G22030, AT3G22053, AT3G22060, AT3G22250, AT3G22410, AT3G22430, AT3G22510, AT3G22520, AT3G22690, AT3G22800, AT3G22845,
AT3G22850, AT3G23160, AT3G23171, AT3G23175, AT3G23390, AT3G23690, AT3G24068, AT3G24070, AT3G24190, AT3G24332, AT3G24360, AT3G24510, AT3G24518, AT3G24570, AT3G24610, AT3G24840, AT3G25400, AT3G25510, AT3G25720, AT3G25950, AT3G26240, AT3G26370, AT3G26440, AT3G26539, AT3G26610,
AT3G26616, AT3G26910, AT3G26934, AT3G26950, AT3G27090, AT3G27110, AT3G27120, AT3G27150, AT3G27325, AT3G27330, AT3G27340, AT3G27400, AT3G27416, AT3G27420, AT3G27845, AT3G27930, AT3G28190, AT3G28480, AT3G28490, AT3G28550, AT3G28630, AT3G29000, AT3G29010, AT3G29033, AT3G29034,
AT3G29075, AT3G29431, AT3G29785, AT3G30390, AT3G31051, AT3G32047, AT3G32090, AT3G33187, AT3G41761, AT3G42550, AT3G42940, AT3G42970, AT3G43240, AT3G43250, AT3G43402, AT3G43420, AT3G43550, AT3G43890, AT3G43940, AT3G43950, AT3G43990, AT3G44060, AT3G44090, AT3G44170, AT3G44180,
AT3G44326, AT3G44400, AT3G44718, AT3G44785, AT3G44830, AT3G45080, AT3G45160, AT3G45180, AT3G45390, AT3G45410, AT3G45525, AT3G45660, AT3G45690, AT3G45851, AT3G45910, AT3G45990, AT3G46110, AT3G46170, AT3G46190, AT3G46280, AT3G46340, AT3G46360, AT3G46370, AT3G46600, AT3G46680,
AT3G46850, AT3G46990, AT3G47000, AT3G47020, AT3G47090, AT3G47100, AT3G47110, AT3G47150, AT3G47380, AT3G47543, AT3G47550, AT3G47670, AT3G47800, AT3G47830, AT3G48080, AT3G48200, AT3G48205, AT3G48209, AT3G48220, AT3G48237, AT3G48240, AT3G48400, AT3G48410, AT3G48420, AT3G48440,
AT3G48450, AT3G48570, AT3G48640, AT3G48710, AT3G48900, AT3G49130, AT3G49200, AT3G49370, AT3G49400, AT3G49410, AT3G49610, AT3G49830, AT3G50010, AT3G50020, AT3G50180, AT3G50190, AT3G50210, AT3G50550, AT3G50695, AT3G50790, AT3G50845, AT3G50860, AT3G50900, AT3G51075, AT3G51265,
AT3G51330, AT3G51340, AT3G51350, AT3G51360, AT3G51440, AT3G51450, AT3G51500, AT3G51530, AT3G51540, AT3G51950, AT3G52060, AT3G52070, AT3G52105, AT3G52170, AT3G52520, AT3G52580, AT3G52710, AT3G53080, AT3G53170, AT3G53235, AT3G53270, AT3G53430, AT3G53600, AT3G53775, AT3G53810,
AT3G54070, AT3G54440, AT3G54500, AT3G54520, AT3G54530, AT3G54680, AT3G54740, AT3G54750, AT3G54760, AT3G54780, AT3G54790, AT3G54800, AT3G55050, AT3G55252, AT3G55410, AT3G55550, AT3G55646, AT3G55672, AT3G55677, AT3G55735, AT3G55780, AT3G55790, AT3G55840, AT3G56020, AT3G56030,
AT3G56060, AT3G56250, AT3G56410, AT3G56610, AT3G56750, AT3G57062, AT3G57280, AT3G57370, AT3G57380, AT3G57400, AT3G57460, AT3G57470, AT3G57480, AT3G57540, AT3G57640, AT3G57700, AT3G57760, AT3G57790, AT3G57960, AT3G58193, AT3G58196, AT3G58200, AT3G58250, AT3G58310, AT3G58320,
AT3G58370, AT3G58520, AT3G58570, AT3G58600, AT3G58610, AT3G58720, AT3G58770, AT3G58800, AT3G58940, AT3G59310, AT3G59320, AT3G59470, AT3G59695, AT3G59730, AT3G59780, AT3G59800, AT3G60090, AT3G60286, AT3G60290, AT3G60370, AT3G60540, AT3G60700, AT3G60770, AT3G60780, AT3G60790,
AT3G60860, AT3G61035, AT3G61113, AT3G61160, AT3G61280, AT3G61300, AT3G61410, AT3G61545, AT3G61550, AT3G61560, AT3G61750, AT3G61755, AT3G61763, AT3G61770, AT3G61790, AT3G61800, AT3G61840, AT3G61898, AT3G62080, AT3G62120, AT3G62160, AT3G62200, AT3G62220, AT3G62330, AT3G62510,
AT3G62780, AT3G62840, AT3G62850, AT3G62988, AT3G63050, AT3G63070, AT3G63270, AT3G63360, AT3G63380, AT3G63400, AT3G63450, AT4G00005, AT4G00200, AT4G00350, AT4G00700, AT4G00810, AT4G00893, AT4G00905, AT4G00955, AT4G01040, AT4G01245, AT4G01270, AT4G01335, AT4G01516, AT4G01700,
AT4G01735, AT4G01740, AT4G01860, AT4G01870, AT4G01883, AT4G01890, AT4G01925, AT4G01960, AT4G02200, AT4G02210, AT4G02250, AT4G02325, AT4G02410, AT4G03020, AT4G03135, AT4G03260, AT4G03295, AT4G03298, AT4G03360, AT4G03440, AT4G03443, AT4G03460, AT4G03565, AT4G03965, AT4G04090,
AT4G04315, AT4G05260, AT4G05310, AT4G07940, AT4G08151, AT4G08360, AT4G08450, AT4G08691, AT4G08850, AT4G08990, AT4G09110, AT4G09120, AT4G09130, AT4G09360, AT4G09420, AT4G09560, AT4G09630, AT4G09770, AT4G09775, AT4G09780, AT4G09784, AT4G10050, AT4G10060, AT4G10170, AT4G10220,
AT4G10320, AT4G10500, AT4G10540, AT4G10613, AT4G10720, AT4G10730, AT4G10930, AT4G11000, AT4G11210, AT4G11270, AT4G11355, AT4G11390, AT4G11393, AT4G11440, AT4G11521, AT4G11550, AT4G11630, AT4G11790, AT4G11860, AT4G11930, AT4G11940, AT4G11950, AT4G12010, AT4G12090, AT4G12115,
AT4G12270, AT4G12280, AT4G12360, AT4G12600, AT4G12840, AT4G12850, AT4G12870, AT4G13110, AT4G13130, AT4G13180, AT4G13500, AT4G13540, AT4G13550, AT4G13760, AT4G13790, AT4G13860, AT4G13955, AT4G13968, AT4G14190, AT4G14280, AT4G14370, AT4G14385, AT4G14390, AT4G14450, AT4G14490,
AT4G14500, AT4G14815, AT4G14819, AT4G14905, AT4G15050, AT4G15053, AT4G15070, AT4G15150, AT4G15520, AT4G15563, AT4G15670, AT4G15720, AT4G15740, AT4G16050, AT4G16080, AT4G16090, AT4G16141, AT4G16162, AT4G16180, AT4G16190, AT4G16195, AT4G16235, AT4G16355, AT4G16400, AT4G16500

Regulon: WRKY24 binding targets
Family: WRKY
Product: WRKY DNA-binding protein 24
GEO sample: GSM1925694
